GO term: muscle cell proliferation
Species: Sus scrofa
Database: Gene Ontology annotations
Description: The expansion of a muscle cell population by cell division.
Identifier: GO:0033002
Synonyms: myocyte proliferation
Parent terms: is a cell population proliferation
Child terms with annotated genes: striated muscle cell proliferation (5); smooth muscle cell proliferation (1)
Aspect: biological process
Evidence codes: IEA electronic annotation

Genes annotated directly (1):
- MEGF10 (multiple EGF like domains 10): involved in, IEA

Further genes annotated to more specific terms (5):
- BMP10 (bone morphogenetic protein 10)
- CCN3 (cellular communication network factor 3)
- DIPK2A (divergent protein kinase domain 2A)
- NOTCH1 (notch receptor 1)
- TGFB2 (transforming growth factor beta 2)
